# symbiont-mediated disruption of host extracellular matrix

Organism: Candida albicans SC5314
Source: Gene Ontology annotations
Aspect: biological process
Evidence codes: IMP mutant phenotype

The process in which an organism effects a change that impairs the structure or function of the host extracellular matrix.

Genes annotated directly (1):
- KEX2 (kexin): acts upstream of or within, IMP PMID:12419804

Identifier: GO:0141066
Parent terms: is a symbiont-mediated disruption of host cellular anatomical structure
